Organism: Homo sapiens
Source: miEAA, NPInter mature

microRNAs (71):
hsa-miR-103a-2-5p, hsa-miR-107, hsa-miR-1184, hsa-miR-1197, hsa-miR-1250-5p, hsa-miR-125a-3p, hsa-miR-125b-1-3p, hsa-miR-125b-5p, hsa-miR-1268a, hsa-miR-1306-3p, hsa-miR-138-2-3p, hsa-miR-139-3p, hsa-miR-143-3p, hsa-miR-152-3p, hsa-miR-15a-3p, hsa-miR-15b-3p, hsa-miR-15b-5p, hsa-miR-16-1-3p, hsa-miR-187-3p, hsa-miR-192-3p, hsa-miR-193b-3p, hsa-miR-195-3p, hsa-miR-202-3p, hsa-miR-203a-3p, hsa-miR-205-5p,
hsa-miR-212-5p, hsa-miR-215-5p, hsa-miR-22-3p, hsa-miR-24-2-5p, hsa-miR-29a-5p, hsa-miR-29b-2-5p, hsa-miR-3155a, hsa-miR-3169, hsa-miR-320b, hsa-miR-320c, hsa-miR-320d, hsa-miR-329-3p, hsa-miR-338-3p, hsa-miR-339-5p, hsa-miR-346, hsa-miR-3529-5p, hsa-miR-362-5p, hsa-miR-370-3p, hsa-miR-424-3p, hsa-miR-424-5p, hsa-miR-4274, hsa-miR-4319, hsa-miR-4429, hsa-miR-4770, hsa-miR-484,
hsa-miR-485-3p, hsa-miR-486-3p, hsa-miR-488-3p, hsa-miR-491-3p, hsa-miR-497-3p, hsa-miR-503-3p, hsa-miR-506-3p, hsa-miR-507, hsa-miR-514a-3p, hsa-miR-514b-3p, hsa-miR-557, hsa-miR-562, hsa-miR-6088, hsa-miR-652-3p, hsa-miR-670-3p, hsa-miR-6835-3p, hsa-miR-6884-5p, hsa-miR-6893-3p, hsa-miR-744-3p, hsa-miR-874-3p, hsa-miR-9-5p

microRNA set: DUS1L
